Glycogenosis, Type IA. Von Gierke Disease
Mus musculus, SMPDB, Enrichment Map gene sets

Identifier: SMP0000581
Note: members projected from human orthologs

Genes (21):
- Aldoa (aldolase A, fructose-bisphosphate)
- Bpgm (2,3-bisphosphoglycerate mutase)
- Eno1b (enolase 1B, retrotransposed)
- Fbp1 (fructose bisphosphatase 1)
- G6pc1 (glucose-6-phosphatase catalytic subunit 1)
- Galm (galactose mutarotase)
- Gpi1 (glucose-6-phosphate isomerase 1)
- Hk2 (hexokinase 2)
- Ldha (lactate dehydrogenase A)
- Mdh2 (malate dehydrogenase 2, NAD (mitochondrial))
- Mpc1 (mitochondrial pyruvate carrier 1)
- Pank1 (pantothenate kinase 1)
- Pck1 (phosphoenolpyruvate carboxykinase 1, cytosolic)
- Pcx (pyruvate carboxylase)
- Pgam1 (phosphoglycerate mutase 1)
- Pgam2 (phosphoglycerate mutase 2)
- Pgm1 (phosphoglucomutase 1)
- Slc25a11 (solute carrier family 25 (mitochondrial carrier oxoglutarate carrier), member 11)
- Slc2a2 (solute carrier family 2 (facilitated glucose transporter), member 2)
- Slc37a4 (solute carrier family 37 (glucose-6-phosphate transporter), member 4)
- Tpi1 (triosephosphate isomerase 1)
